Organism: Homo sapiens
Source: miEAA, GO Annotations indirect mature

microRNAs (266):
hsa-miR-1468-3p, hsa-miR-4725-3p, hsa-miR-6501-5p, hsa-let-7f-1-3p, hsa-miR-6859-5p, hsa-miR-548c-3p, hsa-miR-373-5p, hsa-miR-362-3p, hsa-miR-26b-5p, hsa-miR-206, hsa-miR-633, hsa-miR-6891-3p, hsa-miR-4295, hsa-miR-374b-5p, hsa-miR-577, hsa-miR-548aj-5p, hsa-miR-20b-5p, hsa-miR-181d-5p, hsa-miR-18b-5p, hsa-miR-3529-3p, hsa-miR-449a, hsa-miR-25-3p, hsa-miR-484, hsa-miR-20a-5p, hsa-miR-216b-5p,
hsa-miR-551b-5p, hsa-miR-744-5p, hsa-miR-2276-5p, hsa-miR-3916, hsa-miR-505-3p, hsa-miR-212-3p, hsa-miR-26a-5p, hsa-miR-497-5p, hsa-miR-873-3p, hsa-miR-181a-5p, hsa-miR-122-5p, hsa-miR-182-5p, hsa-miR-1266-3p, hsa-miR-302a-5p, hsa-miR-3925-5p, hsa-miR-1185-2-3p, hsa-miR-200a-3p, hsa-miR-3666, hsa-miR-186-5p, hsa-miR-29b-1-5p, hsa-miR-670-3p, hsa-miR-425-5p, hsa-miR-4496, hsa-miR-5011-5p, hsa-miR-301a-3p,
hsa-let-7b-3p, hsa-miR-24-3p, hsa-miR-17-5p, hsa-miR-181c-5p, hsa-miR-30a-5p, hsa-miR-16-5p, hsa-miR-375-3p, hsa-let-7a-3p, hsa-miR-6892-3p, hsa-miR-7152-5p, hsa-miR-103a-3p, hsa-miR-675-3p, hsa-miR-421, hsa-miR-196a-3p, hsa-miR-4262, hsa-miR-374a-3p, hsa-miR-486-5p, hsa-miR-155-5p, hsa-miR-5089-3p, hsa-miR-144-5p, hsa-miR-4666a-3p, hsa-miR-4668-5p, hsa-miR-505-5p, hsa-miR-5701, hsa-miR-548f-3p,
hsa-miR-6835-3p, hsa-miR-5582-3p, hsa-miR-371a-5p, hsa-miR-32-5p, hsa-miR-146a-5p, hsa-miR-4757-5p, hsa-miR-6838-5p, hsa-miR-3606-3p, hsa-miR-543, hsa-miR-574-5p, hsa-miR-561-5p, hsa-miR-5692b, hsa-miR-31-5p, hsa-miR-1324, hsa-miR-19a-3p, hsa-miR-888-5p, hsa-miR-454-3p, hsa-miR-548av-3p, hsa-miR-548az-3p, hsa-miR-4784, hsa-miR-548az-5p, hsa-miR-889-3p, hsa-miR-548au-3p, hsa-miR-513a-5p, hsa-miR-188-5p,
hsa-miR-205-5p, hsa-miR-204-5p, hsa-miR-19b-3p, hsa-miR-374a-5p, hsa-miR-1250-3p, hsa-miR-548g-5p, hsa-let-7g-5p, hsa-miR-3661, hsa-miR-369-3p, hsa-miR-519b-3p, hsa-miR-30c-5p, hsa-miR-148a-3p, hsa-miR-503-3p, hsa-miR-6864-3p, hsa-miR-329-3p, hsa-miR-631, hsa-miR-6826-3p, hsa-miR-211-5p, hsa-miR-519a-3p, hsa-miR-4261, hsa-miR-151b, hsa-let-7f-2-3p, hsa-miR-452-5p, hsa-miR-6715a-3p, hsa-miR-371b-5p,
hsa-miR-218-5p, hsa-miR-301b-3p, hsa-miR-23b-5p, hsa-miR-708-5p, hsa-miR-2115-3p, hsa-miR-519c-3p, hsa-miR-548f-5p, hsa-miR-151a-5p, hsa-miR-513a-3p, hsa-miR-15b-5p, hsa-miR-548x-5p, hsa-miR-142-5p, hsa-miR-449b-5p, hsa-miR-616-3p, hsa-miR-324-5p, hsa-miR-92b-3p, hsa-miR-143-3p, hsa-miR-320a-3p, hsa-miR-30b-5p, hsa-miR-541-5p, hsa-miR-27a-3p, hsa-miR-424-5p, hsa-miR-3150b-3p, hsa-miR-200c-5p, hsa-miR-8485,
hsa-miR-1914-5p, hsa-miR-652-3p, hsa-miR-4282, hsa-miR-550a-3p, hsa-miR-1228-3p, hsa-miR-18a-5p, hsa-miR-6830-5p, hsa-miR-6072, hsa-miR-15a-5p, hsa-miR-6867-5p, hsa-miR-145-3p, hsa-miR-125a-5p, hsa-miR-128-3p, hsa-miR-29b-3p, hsa-miR-4446-5p, hsa-miR-4502, hsa-miR-3672, hsa-miR-192-3p, hsa-miR-4469, hsa-miR-203a-3p, hsa-miR-6783-5p, hsa-miR-363-3p, hsa-miR-21-5p, hsa-miR-574-3p, hsa-miR-616-5p,
hsa-miR-1260b, hsa-miR-624-3p, hsa-miR-30d-5p, hsa-miR-548e-3p, hsa-miR-23a-3p, hsa-miR-106b-5p, hsa-miR-181b-5p, hsa-miR-4271, hsa-miR-8062, hsa-miR-34a-5p, hsa-miR-483-3p, hsa-miR-381-3p, hsa-miR-130a-3p, hsa-miR-122b-3p, hsa-miR-548a-3p, hsa-miR-4799-5p, hsa-miR-6077, hsa-miR-193b-3p, hsa-miR-98-3p, hsa-miR-1277-5p, hsa-miR-33a-3p, hsa-miR-3117-3p, hsa-miR-106a-3p, hsa-miR-1185-1-3p, hsa-miR-130b-3p,
hsa-miR-433-3p, hsa-miR-361-5p, hsa-miR-495-5p, hsa-miR-5692c, hsa-miR-548t-5p, hsa-miR-663a, hsa-miR-548g-3p, hsa-miR-6780b-5p, hsa-miR-5680, hsa-miR-137-3p, hsa-miR-548aw, hsa-miR-154-5p, hsa-miR-6715b-3p, hsa-miR-372-5p, hsa-miR-4528, hsa-miR-92a-3p, hsa-miR-6744-3p, hsa-miR-422a, hsa-miR-642a-5p, hsa-miR-195-5p, hsa-miR-21-3p, hsa-miR-300, hsa-miR-526b-3p, hsa-miR-34c-5p, hsa-miR-18a-3p,
hsa-miR-933, hsa-miR-944, hsa-miR-324-3p, hsa-miR-335-5p, hsa-miR-6795-3p, hsa-miR-199a-5p, hsa-miR-183-5p, hsa-miR-1267, hsa-miR-3125, hsa-miR-4290, hsa-miR-93-5p, hsa-miR-8076, hsa-miR-5681a, hsa-miR-34a-3p, hsa-miR-5702, hsa-miR-367-3p, hsa-miR-590-5p, hsa-miR-410-3p, hsa-miR-675-5p, hsa-miR-6760-3p, hsa-miR-937-5p, hsa-miR-503-5p, hsa-miR-451b, hsa-miR-323a-3p, hsa-miR-224-5p,
hsa-miR-6731-3p, hsa-miR-106a-5p, hsa-miR-185-5p, hsa-miR-27b-3p, hsa-miR-513c-3p, hsa-miR-3613-3p, hsa-miR-4789-5p, hsa-miR-132-3p, hsa-miR-548ar-3p, hsa-miR-491-5p, hsa-miR-145-5p, hsa-miR-4783-5p, hsa-miR-125b-5p, hsa-miR-200b-3p, hsa-miR-144-3p, hsa-miR-519d-3p

microRNA set: SMAD protein complex assembly (GO:0007183)
